Life stage: 441 min post first-cleavage Ce
Species: Caenorhabditis elegans
Database: WormBase development annotations
Description: The time period encompassing the 441st minute post first cleavage at 20 Centigrade with respect to Sulston's lineage tree.
Identifier: WBls:0000552
Parent terms: is a occurrent; is a C. elegans life stage occurring during 1.5-fold embryo; part of 1.5-fold embryo Ce

Genes expressed at this stage: WBPaper00040986 (56):
glp-1, ges-1, swsn-7, madf-10, gadr-1, mab-5, nhr-171, sdz-28, F21D5.9, elt-6, C50F7.5, egl-5, alr-1, C25D7.10, nhr-49, pal-1, rbm-26, cep-1, zip-8, tps-2, attf-4, nhr-23, ceh-43, ceh-6, nhr-68,
cdc-5L, saeg-2, elt-1, unc-130, moe-3, rad-54.L2, eor-1, lsy-27, die-1, cnd-1, R144.3, mnm-2, lin-26, egl-27, ttx-3, tbx-8, myrf-2, ceh-21, dhhc-10, nfyb-1, nhr-25, ceh-41, ceh-16, sup-37, ama-1,
lin-39, fkh-4, pgp-3, nhr-69, pha-4, dsl-1
